Organism: Caenorhabditis elegans
Source: WormBase anatomy annotations

Genes expressed here (2):
- sdz-12 (Zinc finger protein sdz-12): WBPaper00035549
- hlh-2 (Helix-loop-helix protein hlh-2): WBPaper00024330

Structure: Z4.ap
post-embryonic cell of pedigree Z4.ap
Identifier: WBbt:0007756
Parent terms: is a post-embryonic cell
